Gene set: Epilepsies, Myoclonic
Species: Homo sapiens
Database: Harmonizome dataset CTD Gene-Disease Associations
Link: http://ctdbase.org/detail.go?type=disease&acc=MESH:D004831
Set type: disease
Association: gene-disease associations by manual literature curation
Measurement: association by literature curation

Genes (111):
- POMC (proopiomelanocortin)
- PMP22 (peripheral myelin protein 22)
- STXBP1 (syntaxin binding protein 1)
- GABRG2 (gamma-aminobutyric acid type A receptor subunit gamma2)
- SCN1A (sodium voltage-gated channel alpha subunit 1)
- FOS (Fos proto-oncogene, AP-1 transcription factor subunit)
- GABRA1 (gamma-aminobutyric acid type A receptor subunit alpha1)
- BAX (BCL2 associated X, apoptosis regulator)
- BDNF (brain derived neurotrophic factor)
- CASP3 (caspase 3)
- EGR1 (early growth response 1)
- BCL2 (BCL2 apoptosis regulator)
- ABCB1 (ATP binding cassette subfamily B member 1)
- CYP3A4 (cytochrome P450 family 3 subfamily A member 4)
- JUN (Jun proto-oncogene, AP-1 transcription factor subunit)
- GAD1 (glutamate decarboxylase 1)
- GSK3B (glycogen synthase kinase 3 beta)
- NR3C1 (nuclear receptor subfamily 3 group C member 1)
- CRH (corticotropin releasing hormone)
- DNAJB14 (DnaJ heat shock protein family (Hsp40) member B14)
- TH (tyrosine hydroxylase)
- DRD1 (dopamine receptor D1)
- SLC22A7 (solute carrier family 22 member 7)
- NOS2 (nitric oxide synthase 2)
- CYP2D6 (cytochrome P450 family 2 subfamily D member 6 (gene/pseudogene))
- SLC23A2 (solute carrier family 23 member 2)
- COMT (catechol-O-methyltransferase)
- GAD2 (glutamate decarboxylase 2)
- CCKBR (cholecystokinin B receptor)
- JUNB (JunB proto-oncogene, AP-1 transcription factor subunit)
- NFKB1 (nuclear factor kappa B subunit 1)
- CSNK2A1 (casein kinase 2 alpha 1)
- GABRB3 (gamma-aminobutyric acid type A receptor subunit beta3)
- TP53 (tumor protein p53)
- PENK (proenkephalin)
- CEBPB (CCAAT enhancer binding protein beta)
- NR1I2 (nuclear receptor subfamily 1 group I member 2)
- DUSP1 (dual specificity phosphatase 1)
- IFNG (interferon gamma)
- TNF (tumor necrosis factor)
- CYP2E1 (cytochrome P450 family 2 subfamily E member 1)
- PER1 (period circadian regulator 1)
- AKT1 (AKT serine/threonine kinase 1)
- NPY (neuropeptide Y)
- CYP1A1 (cytochrome P450 family 1 subfamily A member 1)
- CYP2B6 (cytochrome P450 family 2 subfamily B member 6)
- SGK1 (serum/glucocorticoid regulated kinase 1)
- ALB (albumin)
- DRD2 (dopamine receptor D2)
- ADRA2A (adrenoceptor alpha 2A)
- IGFBP1 (insulin like growth factor binding protein 1)
- HMGCS1 (3-hydroxy-3-methylglutaryl-CoA synthase 1)
- MAPK14 (mitogen-activated protein kinase 14)
- UGT1A1 (UDP glucuronosyltransferase family 1 member A1)
- RELA (RELA proto-oncogene, NF-kB subunit)
- ACHE (acetylcholinesterase (Yt blood group))
- PPP1CB (protein phosphatase 1 catalytic subunit beta)
- GFAP (glial fibrillary acidic protein)
- RORC (RAR related orphan receptor C)
- CTNNB1 (catenin beta 1)
- HSD3B2 (hydroxy-delta-5-steroid dehydrogenase, 3 beta- and steroid delta-isomerase 2)
- CDC6 (cell division cycle 6)
- SOD2 (superoxide dismutase 2)
- SLC22A1 (solute carrier family 22 member 1)
- GOT1 (glutamic-oxaloacetic transaminase 1)
- MAPK3 (mitogen-activated protein kinase 3)
- GRIN2B (glutamate ionotropic receptor NMDA type subunit 2B)
- MYC (MYC proto-oncogene, bHLH transcription factor)
- BCL2L1 (BCL2 like 1)
- PRKACB (protein kinase cAMP-activated catalytic subunit beta)
- GNAS (GNAS complex locus)
- MAPK1 (mitogen-activated protein kinase 1)
- PVALB (parvalbumin)
- GABRA2 (gamma-aminobutyric acid type A receptor subunit alpha2)
- SULT1A1 (sulfotransferase family 1A member 1)
- IL6 (interleukin 6)
- CYP2C19 (cytochrome P450 family 2 subfamily C member 19)
- AVP (arginine vasopressin)
- NR0B2 (nuclear receptor subfamily 0 group B member 2)
- JUND (JunD proto-oncogene, AP-1 transcription factor subunit)
- FANCB (FA complementation group B)
- ALDH1A1 (aldehyde dehydrogenase 1 family member A1)
- GABRB1 (gamma-aminobutyric acid type A receptor subunit beta1)
- SOS2 (SOS Ras/Rho guanine nucleotide exchange factor 2)
- GNAI2 (G protein subunit alpha i2)
- CIDEA (cell death inducing DFFA like effector a)
- RAD51 (RAD51 recombinase)
- FAS (Fas cell surface death receptor)
- TAC1 (tachykinin precursor 1)
- NR2F2 (nuclear receptor subfamily 2 group F member 2)
- CXCL8 (C-X-C motif chemokine ligand 8)
- SERPINE2 (serpin family E member 2)
- DNAJC15 (DnaJ heat shock protein family (Hsp40) member C15)
- ANGPTL4 (angiopoietin like 4)
- KLHL24 (kelch like family member 24)
- CCND3 (cyclin D3)
- DBP (D-box binding PAR bZIP transcription factor)
- TRHR (thyrotropin releasing hormone receptor)
- PRL (prolactin)
- GSTA2 (glutathione S-transferase alpha 2)
- TRH (thyrotropin releasing hormone)
- MTHFD2 (methylenetetrahydrofolate dehydrogenase (NADP+ dependent) 2, methenyltetrahydrofolate cyclohydrolase)
- IL1B (interleukin 1 beta)
- EIF5 (eukaryotic translation initiation factor 5)
- RGS4 (regulator of G protein signaling 4)
- SUV39H1 (SUV39H1 histone lysine methyltransferase)
- DNAJC5 (DnaJ heat shock protein family (Hsp40) member C5)
- TKT (transketolase)
- SDC4 (syndecan 4)
- CREB1 (cAMP responsive element binding protein 1)
- GABRB2 (gamma-aminobutyric acid type A receptor subunit beta2)
